Organism: Homo sapiens
Source: ChEA3 tissue library, fibroblast
Content: genes co-expressed with the factor in samples of this tissue

Co-expressed genes (300):
GJB4, FGD3, CXCR1, RPTN, ALOX12B, FA2H, RP11-807H22.6, CD177, WDFY4, CDHR1, CRNN, FXYD4, CDSN, C6orf15, INPP5D, IGLV1-36, NPSR1, TSPAN15, SCNN1B, KLK14, GREP1, RP1-20N18.10, OLFML3, CD83, KLRG2,
DBX2, KDM4E, TNFSF9, SLC6A7, UTS2R, RP11-323I15.2, KANK4, TGM1, PIK3AP1, VENTXP2, GRHL3, SPRR1A, HOXD1, LGALS12, CACNA1S, KCNN3, EPPK1, SLURP1, SUSD2, PLAAT2, MYOM3, OTOF, EDN3, AC007326.1, SSPOP,
TBC1D3JP, AC007325.2, DSG4, TXNP7, COL6A5, SIRPB3P, C1GALT1P2, OTOP3, RP11-227D13.2, SLC38A8, MAP3K19, TRPC7, LY6G6C, MUC4, RP4-673D20.4, AC000374.1, TPPP3, SLC6A5, ACTG1P22, OR4E1, MTND1P5, SPATA31D5P, OR6C2, WNT9A, RP11-134E15.1,
OR5BR1P, KCNJ6, RP11-54P19.1, TLX1, ABC9-43961700F1.1, RAET1L, AC011513.3, PPP4R3C, TBATA, DRD5P2, TNN, MARK2P6, CICP11, RP11-799D4.1, E2F3P1, KLK13, OR10J5, CENPIP1, CICP20, CTC-429C10.7, MYOD1, AHDC1, RP11-807H22.5, OR5H1, PRRT4,
PSORS1C2, OR6P1, MTND4P23, OR51S1, HSPA12B, TPPP, LIPF, F13A1, MYO1G, ECM1P1, CHST5, HK3, SLC9B1P2, SLC14A2, MTCO1P1, RP11-795A2.2, IL19, PRLHR, GRK1, SLC66A2P1, NUTM1, RP11-87O11.1, COL10A1, VWA1, RP11-404F10.6,
OR2Y1, SPTA1, LRIT1, UMOD, XXBAC-BPG116M5.17, SPNS2, STYXL2, OR5B19P, BMP8B, KRTAP6-3, MYO5B, TUBB4A, APOA5, OR2Z1, PRR15, RPS24P12, TRBV7-8, SETP17, TAS1R1, TRIM53AP, NLRP13, ADGRA1, NEU2, TMC6, FAM90A12,
EPN3, SLC17A3, ZNF705G, ADGRE4P, LYPD2, LRIT2, AC009299.4, SUSD6, RNASEH2B, MTCO3P38, TACC2, PAX5, SNX33P1, OR4P1P, NECTIN4, ESRRAP2, REXO1L1P, CXCR3, UCP1, CCDC187, AGGF1P7, RP11-321E2.8, ABCC8, OR1G1, AL513523.1,
AL513523.2, CD47, CTC-344H19.6, OR51B8P, ILDR2, ROCK1P1, ALDH3A1, CDH23, AC079355.1, RPGRIP1, CCR5, CACNG2, GUCA2B, MAPKAPK5P1, MTND4P31, MTND5P23, CLSTN2, SLC44A3-AS1, KLF2P4, LPA, OLFML2B, AC074338.5, USP17L7, CDH16, OR8G2P,
CLMN, RP11-566K19.8, RUNX3, PLXDC1, CLDN17, CNTN2, ITIH6, PRODH, SPMIP3, RDH16, MUC2, SPRR2C, WNT3, NWD2, RP11-351O1.3, IGLV5-37, HCK, MTCYBP29, GPR6, RESP18, TCHHL1, IGKV2D-29, RNF126P1, GPR15LG, CLCN5,
AC103563.2, PAK3, NTRK3, C1QTNF6, ISX, GBP2, KRT24, AC083875.2, TRAPPC3L, RP11-314A15.3, CLEC19A, FAM90A24, AC073055.2, GADL1, IL36RN, CT476828.20, KRTAP9-12P, RP11-59E19.3, RP5-831C21.1, GAS2L1P2, LCN6, IGF2, PDYN, OR5M8, RHOT1P3,
OR4K1, CDH15, RNASE1, PMM2P1, USP49, RP11-81M19.1, RP11-399D15.1, NKX6-3, HTRA3, RAC1P8, VN1R96P, RP11-90K18.1, ZNF100, RP11-500M10.1, RP11-382F24.1, WBP1LP1, AMPD1, PDGFA, RP11-60C6.3, GTF2IP3, RP11-535N6.2, OVOL1, OR7E25P, SLC22A24, OR4D11,
TTC7B, POU2AF1, MAGEB16, RP11-599B13.9, TMEM174, AQP2, C3P1, CHRNA1, KLK15, RPS3AP23, OR2R1P, SLC6A2, LPCAT4, COL6A6, FGD5, IGLV1-44, TMIGD1, AL513122.2, CXCR2P1, EPPIN, SALL4P2, STRA6, AC069513.1, REXO1L12P, NIPA2P1

Transcription factor: ZBTB7C (zinc finger and BTB domain containing 7C)
